Organism: Homo sapiens
Source: Enrichr library Rummagene kinases
Set type: gene sets mined from supplementary tables of open-access papers
Resource: https://rummagene.com/

Genes (15):
- A2M (alpha-2-macroglobulin)
- ABCC3 (ATP binding cassette subfamily C member 3)
- CCBE1 (collagen and calcium binding EGF domains 1)
- CEP85L (centrosomal protein 85L)
- FBXW8 (F-box and WD repeat domain containing 8)
- GALNTL6 (polypeptide N-acetylgalactosaminyltransferase like 6)
- GEM (GTP binding protein overexpressed in skeletal muscle)
- INO80D (INO80 complex subunit D)
- ITGA2 (integrin subunit alpha 2)
- LPCAT4 (lysophosphatidylcholine acyltransferase 4)
- LRRC14B (leucine rich repeat containing 14B)
- LRRTM4 (leucine rich repeat transmembrane neuronal 4)
- MYL6 (myosin light chain 6)
- PPP1R1C (protein phosphatase 1 regulatory inhibitor subunit 1C)
- TLL2 (tolloid like 2)

Gene set: PMC9528698-NIHMS1835045-supplement-Supp Table 11 5.Xlsx-Control TTN-Gene TTN
Study: PMC9528698
